Set: hsa-miR-342-5p
Species: Homo sapiens
Database: Harmonizome dataset TargetScan Predicted Nonconserved microRNA Targets
Link: http://www.targetscan.org/cgi-bin/targetscan/vert_70/targetscan.cgi?mirg=hsa-miR-342-5p
Set type: microRNA
Association: target gene-microRNA associations predicted using nonconserved miRNA seed sequences
Measurement: association by computational motif search

Genes (561):
TNFRSF6B, FRZB, ARF3, MXRA8, INCA1, SEC24C, HNRNPA1, AJAP1, PFAS, ZFP3, ACLY, MPL, LYPD8, AGO4, SLC2A14, ALDH16A1, TDRD10, SMR3B, RHOXF2B, SHISA9, GAB2, PITPNM1, ARHGEF18, CASP9, PRIM2,
RHOXF2, CLDN7, IRF6, TRAT1, PBX1, VPS52, NLRP4, GPRC5A, AHNAK2, ZNF774, SETD9, POFUT1, VAC14, GCM1, RHOH, OTOA, UNC5CL, PRLR, MCU, GBGT1, FBXO34, EPHA1, LINC03124, CDRT15P3, RCCD1,
ZC3HAV1, DEGS2, PPP1R1C, FOXM1, AQP8, PRELID1, SLC12A4, MTARC1, BCL7B, PPP6R2, PTPRH, CWC15, SUMO1, COTL1, ELP3, TTC9, CDH23, IDH3G, PNPLA5, LCE2D, HTR3B, RAD21, LST1, DMAC2, SLC2A3,
PRKCG, GNG4, ANHX, ZNF816-ZNF321P, TUSC2, IL27RA, TMEM150A, ULK3, DHX37, GNG3, EPX, PRELID2, SLC44A4, ZBTB47, DUOX1, OCRL, EXOC3, VPS51, TM7SF2, GFAP, CPLX2, FGF17, GALK2, ESPN, SPTBN4,
CHD2, CLCNKA, CLCNKB, DCAF12, ACP7, PFKFB1, IMPDH1, RPP30, TNXB, ADAM8, GOLGA1, LYRM4, SIGLEC14, GINS3, LEF1, CC2D1A, FOXN4, CRLF1, ARAP1, PTPRN2, WDR43, PCSK4, FCER2, FECH, FJX1,
KIT, KDM4B, OBSL1, KCNIP2, ZPBP2, FAM234A, MARK2, RBMS2, LYPD5, PGLYRP1, ATP4A, CREB3L1, PPFIA4, HSPA12B, RTEL1, TLR6, TMEM92, BGN, ENAH, ZNF395, SFTPA2, COL8A2, RUSC1-AS1, SLC25A22, AP2A2,
REG4, NOL12, PRKAR2A, AP2S1, SYP, ZDHHC8, SFTPA1, SPINDOC, HTT, POU2F2, TNS2, DPYSL4, EVI5L, TBC1D3H, COL5A1, AP3S2, NCAM1, RASD2, MFNG, CDC42EP5, BTG2, ALPI, UBN1, C15orf62, ARPIN-AP3S2,
C1QTNF2, RAPGEF3, RALGAPA2, UBE3B, FGFRL1, CUX1, ALPK3, SLA2, ZNF468, STAR, FAM153B, RNF166, P3H4, NPY4R, ABCB9, RNPS1, CLCN2, RASSF2, AMBRA1, PCBP4, PPM1F, ACTR1A, RNMT, PLEKHS1, CDK19,
COG5, CTSF, ZNF516, ARPC4-TTLL3, CCDC149, PPARGC1A, ESS2, FZR1, ALG12, ZNF396, PDE6G, CPSF7, WBP1L, ARF1, TNS3, ATAD3A, AKT2, VSX2, C2orf72, VENTX, DPYSL5, LRP1, EPOP, P2RY11, CBX2,
OSCAR, RNF222, F2R, TGM2, HSPB7, ATAT1, KLHL3, PPAN-P2RY11, SLC7A1, FHDC1, IL17REL, SNAP91, COPA, CACNA1A, TMEM41A, NKX2-3, AIFM2, KIF21B, TPD52L2, GSKIP, GTF2H5, CCDC191, HES2, MROH6, STAC2,
CTNS, ANKRD12, FMN1, RAB15, GIN1, LINC02908, MAX, ZSCAN2, MIDN, ZNF707, SH3GLB2, FNDC8, SIDT2, SLC17A9, C3orf36, NOMO2, SORBS3, NOMO3, NOMO1, SLC71A2, OTUB2, ADGRG5, PFN1, INPP5E, TNNT2,
ATP6V1B1, ASB6, UCK1, ALPP, RXFP3, KRTAP1-3, CYB5R3, ATG9B, FAF2, BHLHE40, SORBS2, MYOZ3, IL2RG, PIP4K2B, UBL4A, VPS37D, PANX1, KCNK2, POTEM, MCAM, CCDC140, ZNF563, TRIM58, RALGDS, UBE2L3,
GRHL2, EFNA2, SAP30L, KSR1, WNT7B, USH1G, FAM151B, HIRIP3, ZNF518B, AACS, TNRC6C, SSR3, LMNA, INO80D, HAPLN4, OPA3, CHERP, EFHD2, SH3BGRL2, ADARB2, SEMA5A, KCNC4, NKX3-1, HAUS5, SLC16A2,
EIF2AK1, ZIC4, SRPRB, NFKBID, STK32B, AFF2, TET3, GRAP, FAH, TBC1D23, SOBP, TFAP4, KLLN, WIZ, LOC728392, TXNL4B, LIMD2, STXBP1, USH2A, GLYCTK, C22orf23, DAB2IP, SEMA4D, MTMR2, SF3B4,
ANKH, DMWD, ZMYND10, ATG13, NUDT16, VAMP5, N4BP2L1, LCP1, OSBPL10, FOXK1, ZBTB7A, USB1, ABTB3, SEZ6L, GALNT6, CLMN, SLC48A1, CRTC1, EOLA1, RIMBP3, GSTM3, KCTD11, LRCH4, GIMAP6, ZNF26,
RFX2, RRP7A, B4GALNT1, GATD1, RIMBP3B, RIMBP3C, LINC03040, CKB, GLIS2, RAB11FIP3, KBTBD4, FAM217B, FUT7, PRRG3, MGAT3, NARS2, PRDM8, PAX4, MAP3K14, PATZ1, PPIA, COPE, TAF8, PPIAL4E, PPIAL4A,
MGP, PDX1, KRTAP10-7, DPP9-AS1, SLAMF6, SELENOV, CIAO3, ARMC8, IL17C, NLRP7, SPDEF, CRELD1, SMIM24, PPIAL4D, CIC, PARP11, GPD2, ENDOV, OSBPL3, F8A1, FGF14, SLC38A4, SAE1, PPIAL4F, PPIAL4C,
FAM53B, FTO, NT5M, ADM2, LPAR5, TSSK1B, NRSN2, STRADB, GPAM, PDCD1, KLHL40, MAPK8IP3, PPIAL4G, NXNL2, HIC1, CAMK2D, KLRG2, RELB, PDZD4, BMP3, MYOM3, TMEM231, MUL1, ZNF345, FAM89B,
HOXC10, FURIN, ZNF490, ARL17A, NOS1, BORCS6, FAM222A, NF2, AKAP4, NIPAL3, CD209, NPTXR, LSM14B, FOXD3, FCRLA, UBAP2, CC2D1B, FAS, TIMELESS, CLDN2, ATP1B2, BMPR2, ACTN4, C1QTNF8, WWP2,
PPP1R13L, MAPK15, RHOG, GPSM3, MAP4K1, ATP5MF, IQSEC3, BCL2L13, NR4A1, UGGT1, AMIGO3, ACSL4, NR2F6, GRM5, CD34, RPH3AL, ZC3H7B, ZBTB40, KCTD20, ENTPD7, TPBGL, KRTAP10-10, PAAF1, PTCH2, SOX7,
CASR, CBX7, CABP4, CELF1, VANGL2, LINC02902, GREM1, SYT9, PHOSPHO1, TOR3A, UQCRB, ENTREP2, VPS26B, CUX2, GPS1, L1CAM, UBOX5, PCSK9, RASA4, DIDO1, NEUROD6, SRGN, LRRC27, IFITM10, ARRB1,
SESN2, CPN2, PCP4L1, SH3PXD2A, PTGDR2, SPECC1L, SNX29, GYPC, IRF2, CISD3, PIK3IP1, ZNRF1, PRKAB1, PCYT2, CDA, AIG1, TMEM61, NUAK2, PHC3, ANKRD53, ITPKB, VASH2, INTS14, PRSS23, ST20-MTHFS,
HPCA, SOS2, FAM169A, THSD4, MAPK12, CSAD, SCLY, ADAM22, MTHFS, SAP130, CDH5
